GO term: methylglyoxal catabolic process
Species: Homo sapiens
Database: Gene Ontology annotations
Description: The chemical reactions and pathways resulting in the breakdown of methylglyoxal, CH3-CO-CHO, the aldehyde of pyruvic acid.
Identifier: GO:0051596
Synonyms: methylglyoxal breakdown; methylglyoxal catabolism; methylglyoxal degradation
Parent terms: is a methylglyoxal metabolic process; is a ketone catabolic process; is a aldehyde catabolic process; is a cellular detoxification of methylglyoxal
Aspect: biological process
Evidence codes: IBA biological aspect of ancestor; IEA electronic annotation

Genes annotated directly (4):
- GATD1 (glutamine amidotransferase class 1 domain containing 1): involved in, IBA
- HAGH (hydroxyacylglutathione hydrolase): involved in, IEA
- PARK7 (Parkinsonism associated deglycase): involved in, IBA
- PNKD (PNKD metallo-beta-lactamase domain containing): involved in, IEA
